periplasmic side of plasma membrane
Pseudomonas aeruginosa PAO1, Gene Ontology annotations

The leaflet of the plasma membrane that faces the periplasm, including any protein embedded in, attached to, or peripherally associated with it.

Identifier: GO:0098567
Parent terms: is a external side of plasma membrane
Aspect: cellular component
Evidence codes: IDA direct assay; ISS sequence or structural similarity

Genes annotated directly (8):
- PA0938 (hypothetical protein): located in, IDA PMID:12534470
- PA1361 (multidrug resistance protein PmpM): located in, IDA PMID:14679249
- PA2542 (hypothetical protein): located in, ISS
- PA5294 (multidrug efflux protein NorA): located in, ISS PMID:14679249
- waaL (O-antigen ligase WaaL): located in, IDA PMID:20824106
- wzx (O-antigen translocase): located in, IDA PMID:20824106
- wzy (B-band O-antigen polymerase): located in, IDA PMID:20824106
- wzz (O-antigen chain length regulator): located in, IDA PMID:9045803
